Relations of Homo sapiens TCERG1L in MSigDB transcription factor motif sets, through Pathway Commons

TCERG1L has its expression controlled by FOXC1; HNF1A; LEF1; POU2F1; TCF4.